# Protein SALL4-20362541

Organism: Mus musculus
Source: Enrichr library ESCAPE
Set type: gene sets from embryonic stem cell studies: binding targets, perturbation responses, interactions and screen hits
Resource: http://www.maayanlab.net/ESCAPE/

Genes (41):
Mta2, Actl6a, Dpf2, L1td1, Hdac1, Pou5f1, Wdr5, Chd4, Grhl2, Esrrb, Set, Sall3, EWSR1R1, Tfcp2, Cxxc5, Rbbp4, Zbtb2, Sall1, Smarcd1, Smarcc1, Usp9x, Zfp143, Gatad2b, Mbd2, Smarcb1,
Smarca4, Hdac2, Bend3, Arid1a, Mbd3, Gatad2a, Vrtn, Ctbp2, Zfp219, Mta3, Klf5, Mta1, Rbbp7, Nacc1, Sall2, RUVB12

Study: PMID:20362541
